Organism: Xenopus laevis
Source: Alliance of Genome Resources disease annotations
Evidence codes: IEA electronic annotation

Associated genes (2):
- ace2.L (angiotensin converting enzyme 2 L homeolog): implicated via orthology, IEA based on ACE2 (Hsa)
- ace2.S (angiotensin converting enzyme 2 S homeolog): implicated via orthology, IEA based on ACE2 (Hsa)

Further genes annotated to more specific terms (10):
- col2a1.L (collagen, type II, alpha 1 L homeolog)
- col2a1.S (collagen, type II, alpha 1 S homeolog)
- cxcl8a.L (C-X-C motif chemokine ligand 8a gene 1 L homeolog)
- cxcl8a.S (C-X-C motif chemokine ligand 8a gene 1 S homeolog)
- ifng.L (interferon gamma L homeolog)
- ifng.S (interferon gamma S homeolog)
- il10.L (interleukin 10 L homeolog)
- il10.S (interleukin 10 S homeolog)
- il6.L (interleukin 6 L homeolog)
- il6.S (interleukin 6 S homeolog)

Disease: retinitis
Inflammation of the RETINA. It is rarely limited to the retina, but is commonly associated with diseases of the choroid (CHORIORETINITIS) and of the OPTIC DISK (neuroretinitis).
Identifier: DOID:3612
Parent terms: is a retinal disease
Child terms with annotated genes: acute retinal necrosis syndrome (2); chorioretinitis (8)
